cellular response to dsRNA (GO:0071359)
Homo sapiens, miEAA, GO Annotations indirect mature

microRNAs (136):
- hsa-miR-4279
- hsa-miR-153-5p
- hsa-miR-483-3p
- hsa-miR-6734-3p
- hsa-miR-3667-3p
- hsa-miR-16-5p
- hsa-miR-6831-5p
- hsa-miR-499b-3p
- hsa-miR-6783-3p
- hsa-miR-5583-5p
- hsa-miR-548y
- hsa-let-7a-5p
- hsa-miR-548o-5p
- hsa-miR-548ae-5p
- hsa-miR-548ak
- hsa-miR-6747-3p
- hsa-let-7f-5p
- hsa-miR-499a-3p
- hsa-miR-1343-3p
- hsa-miR-3187-5p
- hsa-miR-3690
- hsa-miR-4704-5p
- hsa-miR-6839-3p
- hsa-let-7b-5p
- hsa-miR-3152-5p
- hsa-miR-4774-3p
- hsa-miR-10a-5p
- hsa-miR-629-5p
- hsa-miR-766-3p
- hsa-miR-548aq-5p
- hsa-miR-409-3p
- hsa-miR-548k
- hsa-miR-6514-3p
- hsa-miR-548a-5p
- hsa-let-7c-5p
- hsa-miR-3190-5p
- hsa-miR-29c-3p
- hsa-miR-548c-5p
- hsa-miR-548ap-5p
- hsa-miR-4683
- hsa-miR-3927-3p
- hsa-miR-4507
- hsa-miR-548ar-5p
- hsa-let-7g-5p
- hsa-miR-4284
- hsa-miR-374b-5p
- hsa-miR-548bb-5p
- hsa-miR-548av-5p
- hsa-miR-129-5p
- hsa-miR-3940-5p
- hsa-let-7i-5p
- hsa-miR-3074-5p
- hsa-miR-548au-5p
- hsa-miR-214-5p
- hsa-miR-4458
- hsa-miR-4254
- hsa-miR-4451
- hsa-miR-548ay-5p
- hsa-miR-8062
- hsa-miR-6513-3p
- hsa-miR-877-3p
- hsa-miR-646
- hsa-miR-140-5p
- hsa-miR-3942-3p
- hsa-miR-6811-3p
- hsa-miR-6727-3p
- hsa-miR-485-5p
- hsa-miR-98-5p
- hsa-miR-548s
- hsa-miR-6793-3p
- hsa-miR-26a-5p
- hsa-miR-6847-3p
- hsa-miR-202-3p
- hsa-miR-661
- hsa-miR-6849-3p
- hsa-miR-8054
- hsa-miR-548n
- hsa-miR-612
- hsa-miR-3529-5p
- hsa-miR-26b-5p
- hsa-miR-3929
- hsa-miR-33a-3p
- hsa-miR-6884-5p
- hsa-miR-484
- hsa-miR-548h-5p
- hsa-miR-29b-3p
- hsa-miR-6720-5p
- hsa-miR-383-3p
- hsa-miR-548am-5p
- hsa-let-7e-5p
- hsa-miR-4465
- hsa-miR-369-3p
- hsa-miR-548ab
- hsa-miR-1247-3p
- hsa-miR-1297
- hsa-miR-620
- hsa-miR-191-3p
- hsa-miR-24-3p
- hsa-miR-1-3p
- hsa-miR-3163
- hsa-miR-6778-3p
- hsa-miR-6847-5p
- hsa-miR-548l
- hsa-miR-548i
- hsa-miR-548d-5p
- hsa-miR-6860
- hsa-miR-4478
- hsa-let-7d-5p
- hsa-miR-155-5p
- hsa-miR-374a-5p
- hsa-miR-548w
- hsa-miR-4257
- hsa-miR-7152-5p
- hsa-miR-4433a-3p
- hsa-miR-196b-5p
- hsa-miR-29a-3p
- hsa-miR-939-3p
- hsa-miR-548ad-5p
- hsa-miR-548j-5p
- hsa-miR-4500
- hsa-miR-1976
- hsa-miR-6512-3p
- hsa-miR-5692b
- hsa-miR-1270
- hsa-miR-5692c
- hsa-miR-3926
- hsa-miR-4252
- hsa-miR-559
- hsa-miR-1285-3p
- hsa-miR-3129-3p
- hsa-miR-4722-3p
- hsa-miR-7977
- hsa-miR-379-5p
- hsa-miR-5189-5p
- hsa-miR-548as-5p
- hsa-miR-548b-5p
